Organism: Homo sapiens
Source: Enrichr library Enrichr Submissions TF-Gene Coocurrence
Set type: genes that most often occur with a transcription factor in gene lists submitted by users
Resource: http://amp.pharm.mssm.edu/Enrichr

Genes (299):
ABAT, ABCA1, ADCY1, ADGRL2, ADGRV1, AFF3, AKAP12, ALCAM, ALDH1A1, ANXA1, ANXA3, AR, ATF3, ATP1B1, AURKB, AUTS2, BACH2, BAMBI, BASP1, BCL11A, BCL11B, BEX1, BHLHE40, BMP2, BMP7,
BTG2, CA2, CACNA1A, CACNA2D1, CADM1, CADPS, CADPS2, CAMK2N1, CCN1, CCN2, CCND1, CCND2, CD200, CD24, CDH1, CDH11, CDH13, CDH19, CDH2, CDH4, CDKN1A, CDO1, CELSR1, CHD6, CHEK2,
CITED2, CLU, CNTNAP2, COBL, COL1A1, COL5A2, CRYM, CTNND2, CXADR, CXCL10, CXCL12, CXCR4, CYP1B1, DAB1, DACH1, DCLK1, DCX, DDAH1, DDC, DDIT4, DDR2, DLC1, DPYSL2, DPYSL3, DSP,
DUSP1, DUSP4, DUSP6, EDNRB, EFEMP1, EFNA5, EFNB2, EGLN3, EGR1, ELAVL2, ENC1, EPCAM, EPHA4, EPHA7, ESRRG, ETV1, F2R, FANCA, FAT1, FAT4, FGFR2, FGFR3, FHOD3, FLRT2, FLRT3,
FN1, FOS, FOXA1, FRAS1, FST, FXYD6, FZD9, GABRB3, GADD45G, GAP43, GASK1B, GATA3, GDF15, GFRA1, GJA1, GLI3, GNG4, GPC6, GPM6A, GPM6B, GRB14, GRIK3, HOOK1, HOOK2, ID1,
ID2, ID3, ID4, IGFBP2, IGFBP3, IGFBP4, IGFBP5, IGSF21, INSM1, IQGAP2, IRS1, IRS2, ITGB8, JAG1, JUN, KCNK1, KCNMA1, KIF1A, KIF26B, KIF5C, KIT, KITLG, KLF4, KRT18, KRT19,
KRT8, LAMC2, LGALS12, LGALSL, LHFPL3, LIMCH1, LMO7, LPAR1, LPL, LRIG1, LRRN1, MAFB, MAL2, MAP1B, MAP2, MATN2, MEIS1, MEIS2, MEST, MKI67, MLF2, MME, MN1, MPPED2, MRTFA,
MYB, MYCN, MYO5C, NAV2, NBEA, NCALD, NCAM1, NCKAP5, NCOA3, NEBL, NEDD4L, NELL2, NFIB, NNAT, NOVA1, NPTX2, NR2F1, NR2F2, NR4A2, NRCAM, NRP2, NRXN1, NTRK2, NUAK1, PAEP,
PARM1, PBX1, PCDH7, PCDH8, PCDHB16, PDPK1, PDZRN3, PENK, PHLDA1, PIP5K1B, PLAGL1, PLCH1, PLPP3, PLXNC1, POLR2D, PPARGC1A, PPM1E, PRG2, PRNP, PROM1, PROX1, PRSS23, PSAT1, PTN, PTP4A3,
PTPRD, PTPRN2, PTPRZ1, PXDN, RAP1GAP, RASL11B, RGS2, RHOU, RND3, ROBO1, ROBO2, RORA, RPRM, RRM2, RUNX1T1, SATB1, SEL1L3, SEMA3C, SEMA6A, SERPINB8, SERPINE2, SETBP1, SFRP1, SFRP2, SGK1,
SH3GL2, SHANK2, SHISA2, SLC24A3, SLC27A2, SLC40A1, SLC4A4, SLIT2, SMIM29, SORBS2, SORL1, SOX11, SOX2, SOX4, SOX9, SPOCK1, SPP1, STMN2, STXBP6, SULF1, SULF2, SYT1, SYT13, SYTL2, TENM4,
TESC, TGFB2, THBS1, TINAGL1, TMEM47, TMPRSS2, TNC, TOX, TRIM2, TSPAN8, TUBB2B, TXNIP, VAV3, VCAN, VIM, VSIG2, VSNL1, WFDC2, WNT5A, ZBTB16, ZEB2, ZFHX3, ZFHX4, ZNF462

Gene list: TOX3
